NUP54
Homo sapiens, Enrichr library BioPlex 2017

Set type: proteins that physically interact with the named protein or belong to its complex
Resource: http://bioplex.hms.harvard.edu/

Genes (18):
- NUP58 (nucleoporin 58)
- HOMER1 (homer scaffold protein 1)
- NUP62 (nucleoporin 62)
- HOMER3 (homer scaffold protein 3)
- NDE1 (nudE neurodevelopment protein 1)
- CRNN (cornulin)
- CPNE2 (copine 2)
- CEP250 (centrosomal protein 250)
- NUP62CL (nucleoporin 62 C-terminal like)
- EXOC1 (exocyst complex component 1)
- WDR59 (WD repeat domain 59)
- LPXN (leupaxin)
- BFSP1 (beaded filament structural protein 1)
- WDFY2 (WD repeat and FYVE domain containing 2)
- NDEL1 (nudE neurodevelopment protein 1 like 1)
- RNF166 (ring finger protein 166)
- CDK16 (cyclin dependent kinase 16)
- COG4 (component of oligomeric golgi complex 4)
